Organism: Macaca mulatta
Source: Gene Ontology annotations
Aspect: biological process
Evidence codes: IEA electronic annotation

Genes annotated directly: involved in, IEA (9):
ABCD1, SIRT1, ENPP7, APOE, DGAT1, NR1H4, LOC719262, INS, DGAT2

GO term: fatty acid homeostasis
Any process involved in the maintenance of an internal steady state of fatty acid within an organism or cell.
Identifier: GO:0055089
Parent terms: is a lipid homeostasis
